Organism: Homo sapiens
Source: Enrichr library Rare Diseases GeneRIF ARCHS4 Predictions
Set type: genes associated with a disease
Resource: https://www.ncbi.nlm.nih.gov/gene/about-generif

Genes (200):
ABTB1 ACSL1 ADAM8 ADGRE1 ADGRE2 ADGRE5 ADORA2A ALOX5 AMPD3 AOAH AP5B1 APOBR AQP9 ARAP1 ARHGAP27 ARRB2 BCL3 BCL6 C3AR1 C5AR1 CASP5 CCR1 CCR5 CCRL2 CD14
CD274 CD300LB CD4 CD68 CEACAM3 CEBPB CFP CHST15 CLEC4E CLEC7A CPPED1 CSF2RB CTSA CTSS CTSZ CXCL16 CYBB CYTH4 EFHD2 EHBP1L1 EHD1 ELF4 ELL EMILIN2 EVI2B
FCER1G FCGRT FERMT3 FGR FMNL1 FPR1 FPR2 GBP2 GLT1D1 GMIP GNAI2 GPR84 GPSM3 GRN HCAR2 HCK HCLS1 HELZ2 HK3 HLA-A HLA-B HLA-E HRH2 ICAM1 IFI30
IFNGR2 IGF2R IL10RA IL17RA IL6R IRAK2 ITGAX LAPTM5 LCP1 LCP2 LGALS9 LILRA1 LILRA6 LILRB1 LILRB2 LILRB3 LILRB4 LITAF LRP10 LRRC25 LYN MAN2B1 MAP2K3 MAPKAPK2 MGAT1
MOB3C MPEG1 MX2 MXD1 MYD88 MYO1F MYO9B NADK NAMPT NCF1 NCF1B NCF1C NCF2 NCF4 NFAM1 NFKB2 NINJ1 NLRC4 NOD2 NPL OGFR OSCAR P2RY13 PFKFB3 PIK3AP1
PIK3R5 PILRA PLAUR PLBD1 PLCB2 PLEK PLEKHO1 PLEKHO2 PPM1M PPP1R18 PRKCD PSAP PTAFR PTPRE PTPRJ RASSF5 RELB RHOG RIN3 RNF149 RNF19B RPS6KA1 RXRA SBNO2 SECTM1
SIGLEC1 SIGLEC14 SIGLEC5 SIGLEC9 SIRPA SIRPB1 SIRPB2 SLC11A1 SLC15A3 SLC43A2 SMAP2 SPI1 SQOR STAT6 STK40 STX11 STXBP2 TAP1 TBXAS1 TCIRG1 TGFB1 THEMIS2 TICAM1 TLN1 TLR1
TLR2 TLR4 TLR8 TMBIM1 TMEM127 TMEM140 TNFAIP2 TNFRSF10C TNFRSF1B TNIP1 TOM1 TREM1 TREML3P TREML4 TRIM25 TYMP TYROBP UNC93B1 VASP VAV1 VSIR WAS WIPF1 ZC3H12A ZDHHC18

Gene set: Infective endocarditis
